Organism: Pseudomonas aeruginosa PAO1
Source: Gene Ontology annotations
Aspect: molecular function
Evidence codes: IBA biological aspect of ancestor

Genes annotated directly (1):
- grx (glutaredoxin): enables, IBA

Further genes annotated to more specific terms (1):
gor

GO term: glutathione disulfide oxidoreductase activity
Catalysis of the reaction: 2 glutathione + electron acceptor = glutathione disulfide + electron donor.
Identifier: GO:0015038
Synonyms: glutathione disulphide oxidoreductase activity
Parent terms: is a disulfide oxidoreductase activity
Child terms with annotated genes: glutathione-disulfide reductase (NADPH) activity (1)
